# cytoskeleton-dependent intracellular transport

Organism: Mus musculus
Source: Gene Ontology annotations
Aspect: biological process
Evidence codes: IBA biological aspect of ancestor; IEA electronic annotation; IMP mutant phenotype; ISS sequence or structural similarity

The directed movement of substances along cytoskeletal fibers such as microfilaments or microtubules within a cell.

Genes annotated directly (2):
- Prickle1 (prickle planar cell polarity protein 1): involved in, IMP PMID:33144400
- Myo10 (myosin X): involved in, ISS; IBA

Genes annotated directly: involved in, IBA (28):
Kif12, Kif13a, Kif13b, Kif14, Kif15, Kif18a, Kif18b, Kif19a, Kif19b, Kif20a, Kif20b, Kif21a, Kif21b, Kif22, Kif23, Kif27, Kif2a, Kif2b, Kif2c, Kif3b, Kif3c, Kif6, Kif7, Kif9, Kifc1,
Kifc5b, Map6, Map6d1

Genes annotated directly: involved in, IEA; IBA (6):
Ccdc88a Ccdc88b Ccdc88c Hook1 Hook2 Hook3

Further genes annotated to more specific terms (199):
Actn4, Actr10, Actr1a, Actr1b, Agbl4, Agtpbp1, Ank3, Ap3b1, Ap3b2, Ap3d1, Ap3m1, Ap3m2, Ap3s1, Ap3s2, App, Arhgap21, Arl3, Arl8a, Arl8b, Armc10, Armcx1, Armcx2, Armcx3, Armcx6, Arrb1,
Atg16l1, Atg5, Bbs1, Bbs12, Bicd1, Bicd2, Bicdl1, Bicdl2, Bloc1s1, Bloc1s2, Bloc1s3, Bloc1s4, Bloc1s5, Bloc1s6, Borcs5, Borcs6, Borcs7, Borcs8, Bsn, Caly, Camsap3, Ccdc186, Cdc42, Cep131, Cilk1,
Clip3, Cln3, Copg1, Cttn, Daw1, Dctn2, Dlg2, Dst, Dtnbp1, Dync1h1, Dync1i1, Dync1i2, Dync2h1, Dync2i1, Dync2i2, Dync2li1, Dynll1, Dynlt2b, F8a, Flot2, Fnbp1l, Fuz, Fyco1, Grk2, Hap1,
Hdac6, Hif1a, Hnrnpu, Hps1, Hsbp1, Hspa8, Hspb1, Htt, Ift122, Ift140, Ift172, Ift20, Ift22, Ift25, Ift27, Ift38, Ift43, Ift46, Ift52, Ift54, Ift56, Ift57, Ift70a1, Ift70a2, Ift70b,
Ift74, Ift80, Ift81, Ift88, Intu, Kif16b, Kif17, Kif1a, Kif1b, Kif1c, Kif28, Kif3a, Kif5a, Kif5b, Kif5c, Kifap3, Kifbp, Kifc2, Klc1, Klc2, Klc3, Klc4, Kxd1, Lca5, Lca5l,
Madd, Mak, Map1a, Map1b, Map2k1, Mapk8ip3, Mapt, Mecp2, Mgarp, Mreg, Myo19, Myo1c, Myo5a, Myrip, Nde1, Ndel1, Nefh, Nefl, Nefm, Neto1, Nme7, Pafah1b1, Pcm1, Pex14, Ppfia2,
Prkcz, Pura, Rab17, Rab1a, Rab21, Rab27b, Rabgef1, Rasgrp1, Rhot1, Rhot2, Rpgr, Septin9, Sfpq, Snapin, Sod1, Spag17, Spast, Spg11, Spg7, Ssna1, Ssx2ip, Stau1, Stau2, Sun1, Sun2,
Sybu, Syne2, Syt4, Tanc2, Terf2, Tmem108, Tmem201, Tmem230, Trak1, Trak2, Trim46, Ttc21a, Ttc21b, Tub, Tuba1a, Tulp3, Ubb, Uchl1, Vamp7, Wasf1, Wasl, Wdpcp, Wdr19, Wdr35

Identifier: GO:0030705
Parent terms: is a intracellular transport
Child terms with annotated genes: transport along microtubule (196); actin filament-based transport (9); vesicle cytoskeletal trafficking (57)
